# axonogenesis involved in innervation

Organism: Macaca mulatta
Source: Gene Ontology annotations
Aspect: biological process
Evidence codes: IBA biological aspect of ancestor; IEA electronic annotation

The neurite development process that generates a long process of a neuron, as it invades a target tissue.

Genes annotated directly (1):
- NPTX1 (neuronal pentraxin 1): involved in, IBA

Genes annotated directly: involved in, IEA (5):
- ECE1 (endothelin converting enzyme 1)
- EDN1 (endothelin 1)
- EDNRA (endothelin receptor type A)
- NPR2 (natriuretic peptide receptor 2)
- NTRK1 (neurotrophic receptor tyrosine kinase 1)

Identifier: GO:0060385
Parent terms: is a axonogenesis; part of innervation
